Triciribine
Homo sapiens, DSigDB

Evidence: PubChem bioassay activity

Targets (7):
- AHR (aryl hydrocarbon receptor): Potency 13.3332 uM; AhR Potency (uM) 18.1246 uM
- AR (androgen receptor): AR Potency (uM) 0.510819 uM
- CYP19A1 (cytochrome P450 family 19 subfamily A member 1)
- DRD3 (dopamine receptor D3)
- ESR1 (estrogen receptor 1): ER Potency (uM) 6.94386 uM; Potency 7.4978 uM
- NFE2L2 (NFE2 like bZIP transcription factor 2): Ratio Potency (uM) 6.43034 uM; Potency 10.5901 uM
- TDP1 (tyrosyl-DNA phosphodiesterase 1): Potency 2.5929 uM; Potency 10.5931 uM
